adult antennal lobe astrocyte-like glial cell
Drosophila melanogaster, Alliance of Genome Resources curated wild-type expression

Adult astrocyte-like glial cell that projects into the antennal lobe (Kremer et al., 2017). Each cell can invade multiple glomeruli and there is no difference in glial extension density between different glomeruli (Kremer et al., 2017).

Identifier: FBbt:00049505
Synonyms: adult antennal lobe ALG; adult antennal lobe reticular glial cell
Parent terms: is a adult central brain astrocyte-like glial cell

Genes expressed here (1):
- speck (speck): (adult stage, immunohistochemistry) PMID:32955431
